Organism: Mus musculus
Source: Alliance of Genome Resources disease annotations
Evidence codes: IEA electronic annotation

Associated genes (1):
- Lztr1 (leucine-zipper-like transcriptional regulator, 1): implicated via orthology, IEA based on LZTR1 (Hsa)

Disease: Noonan syndrome 2
A Noonan syndrome characterized by hypertrophic obstructive cardiomyopathy and that has material basis in homozygous or compound heterozygous mutation in the LZTR1 gene on chromosome 22q11.
Identifier: DOID:0060580
Synonyms: NS2
Parent terms: is a autosomal recessive disease; is a Noonan syndrome
